# amnestic disorder

Organism: Homo sapiens
Source: Alliance of Genome Resources disease annotations
Evidence codes: IEA electronic annotation

A cognitive disorder where the memory is disturbed or lost and involves the loss of memories previously established, loss of the ability to create new memories, or loss of the ability to learn new information.

Associated genes (13):
- GJA1 (gap junction protein alpha 1): implicated via orthology, IEA based on Gja1 (Rno)
- IRS2 (insulin receptor substrate 2): implicated via orthology, IEA based on chico (Dme)
- IRS1 (insulin receptor substrate 1): implicated via orthology, IEA based on chico (Dme)
- CARTPT (CART prepropeptide): marker via orthology, IEA based on Cartpt (Rno)
- HRH3 (histamine receptor H3): implicated via orthology, IEA based on Hrh3 (Rno)
- IRS4 (insulin receptor substrate 4): implicated via orthology, IEA based on chico (Dme)
- BDNF (brain derived neurotrophic factor): marker via orthology, IEA based on Bdnf (Rno)
- BCHE (butyrylcholinesterase): implicated via orthology, IEA based on Bche (Rno)
- DRD3 (dopamine receptor D3): implicated via orthology, IEA based on Drd3 (Rno)
- MAPT (microtubule associated protein tau): implicated via orthology, IEA based on tau (Dme)
- PPARGC1A (PPARG coactivator 1 alpha): marker via orthology, IEA based on Ppargc1a (Rno)
- HTR7 (5-hydroxytryptamine receptor 7): implicated via orthology, IEA based on Htr7 (Rno)
- CREB1 (cAMP responsive element binding protein 1): implicated via orthology, IEA based on Creb1 (Rno)

Further genes annotated to more specific terms (3):
PTGS2 AVP POMC

Identifier: DOID:10914
Synonyms: amnesia; amnesia memory loss; amnesias; Amnestic State; amnestic syndrome; Global Amnesia
Parent terms: is a cognitive disorder; is a Memory Disorders
Child terms with annotated genes: retrograde amnesia (1); Alcohol Amnestic Disorder (2)
